Organism: Saccharomyces cerevisiae S288C
Source: Saccharomyces Genome Database phenotype annotations

Genes whose perturbation gives this phenotype (1):
- SGS1 (ATP-dependent DNA helicase SGS1): null, homozygous diploid PMID:18978339

Phenotype: growth in exponential phase: decreased rate (hydroquinone)
Parent terms: is a growth in exponential phase: decreased rate
